Organism: Homo sapiens
Source: miEAA, NPInter mature

microRNAs (22):
hsa-miR-1302, hsa-miR-1246, hsa-miR-498-5p, hsa-miR-603, hsa-miR-665, hsa-miR-500a-3p, hsa-miR-3163, hsa-miR-21-3p, hsa-miR-421, hsa-miR-551b-3p, hsa-miR-580-3p, hsa-miR-491-3p, hsa-miR-578, hsa-miR-125b-5p, hsa-miR-944, hsa-miR-494-3p, hsa-miR-486-3p, hsa-miR-556-3p, hsa-miR-425-3p, hsa-miR-4298, hsa-miR-3120-3p, hsa-miR-302a-3p

microRNA set: GABRB3
